Gene set: PMC8896392-12964 2022 823 MOESM6 ESM.xlsx-PIK3CA-PIK3CA PIK3CA
Species: Homo sapiens
Database: Enrichr library Rummagene kinases
Study: PMC8896392
Set type: gene sets mined from supplementary tables of open-access papers
Resource: https://rummagene.com/

Genes (12):
- AR (androgen receptor)
- ESR2 (estrogen receptor 2)
- GNAQ (G protein subunit alpha q)
- IRS1 (insulin receptor substrate 1)
- IRS2 (insulin receptor substrate 2)
- IRS4 (insulin receptor substrate 4)
- LCK (LCK proto-oncogene, Src family tyrosine kinase)
- PDGFRB (platelet derived growth factor receptor beta)
- PIK3R1 (phosphoinositide-3-kinase regulatory subunit 1)
- PRKCD (protein kinase C delta)
- STAT1 (signal transducer and activator of transcription 1)
- TCF3 (transcription factor 3)
